# potassium ion transmembrane transport

Organism: Saccharomyces cerevisiae S288C
Source: Gene Ontology annotations
Aspect: biological process
Evidence codes: IBA biological aspect of ancestor; IDA direct assay; IEA electronic annotation; IGI genetic interaction; IMP mutant phenotype

A process in which a potassium ion is transported from one side of a membrane to the other.

Genes annotated directly (5):
- KCH1 (Kch1p): involved in, IDA PMID:23204190; IEA
- NHX1 (bifunctional K:H/Na:H antiporter NHX1): involved in, IMP PMID:15635088; IBA
- PRM6 (pheromone-regulated K(+) transporter PRM6): involved in, IGI with KCH1 PMID:23204190; IEA
- TOK1 (Tok1p): involved in, IEA; IBA
- VHC1 (Vhc1p): involved in, IBA

Genes annotated directly: involved in, IEA (9):
VNX1 YVC1 ENA5 TRK2 TRK1 ENA1 VCX1 ENA2 KHA1

Further genes annotated to more specific terms (2):
NHA1, QDR2

Identifier: GO:0071805
Synonyms: potassium ion membrane transport
Parent terms: is a potassium ion transport; is a monoatomic cation transmembrane transport
Child terms with annotated genes: potassium ion export across plasma membrane (1); potassium ion import across plasma membrane (3)
